# Charcot-Marie-Tooth disease dominant intermediate B

Organism: Homo sapiens
Source: Alliance of Genome Resources disease annotations
Evidence codes: IAGP association of genotype and phenotype; IEA electronic annotation

A Charcot-Marie-Tooth disease intermediate type that has material basis in mutation in the gene encoding dynamin-2 (DNM2).

Associated genes (3):
- MX2 (MX dynamin like GTPase 2): implicated via orthology, IEA based on VPS1 (Sce)
- MX1 (MX dynamin like GTPase 1): implicated via orthology, IEA based on VPS1 (Sce)
- DNM2 (dynamin 2): implicated, IAGP

Identifier: DOID:0110197
Synonyms: Charcot-Marie-Tooth Neuropathy, Dominant Intermediate B; CMTDI1; CMTDIB; DI-CMTB; DNM2-related intermediate Charcot-Marie-Tooth neuropathy
Parent terms: is a Charcot-Marie-Tooth disease intermediate type; is a autosomal dominant disease
